Organism: Mus musculus (genes given as human orthologs)
Source: Harmonizome dataset MPO Gene-Phenotype Associations
Set type: phenotype
Association: gene-phenotype associations from phenotyping studies of knockout mice
Measurement: association by various assays depending on phenotype

Genes (88):
- ABCD1 (ATP binding cassette subfamily D member 1)
- ABCD2 (ATP binding cassette subfamily D member 2)
- ACADL (acyl-CoA dehydrogenase long chain)
- ACOT11 (acyl-CoA thioesterase 11)
- ACSBG1 (acyl-CoA synthetase bubblegum family member 1)
- ADCYAP1 (adenylate cyclase activating polypeptide 1)
- ADIPOQ (adiponectin, C1Q and collagen domain containing)
- AMACR (alpha-methylacyl-CoA racemase)
- ANGPTL6 (angiopoietin like 6)
- ANKRD26 (ankyrin repeat domain 26)
- APC (APC regulator of Wnt signaling pathway)
- BCO1 (beta-carotene oxygenase 1)
- BSCL2 (BSCL2 lipid droplet biogenesis associated, seipin)
- C3 (complement C3)
- CAVIN1 (caveolae associated protein 1)
- CCDC120 (coiled-coil domain containing 120)
- CCDC80 (coiled-coil domain containing 80)
- CD36 (CD36 molecule (CD36 blood group))
- CPT1A (carnitine palmitoyltransferase 1A)
- CSF2 (colony stimulating factor 2)
- CYB561 (cytochrome b561)
- DECR1 (2,4-dienoyl-CoA reductase 1)
- ECI1 (enoyl-CoA delta isomerase 1)
- EPM2A (EPM2A glucan phosphatase, laforin)
- FABP3 (fatty acid binding protein 3)
- FABP4 (fatty acid binding protein 4)
- FGF21 (fibroblast growth factor 21)
- FOXA2 (forkhead box A2)
- G0S2 (G0/G1 switch 2)
- GCK (glucokinase)
- GNAS (GNAS complex locus)
- HADH (hydroxyacyl-CoA dehydrogenase)
- HADHA (hydroxyacyl-CoA dehydrogenase trifunctional multienzyme complex subunit alpha)
- HRH1 (histamine receptor H1)
- HSD17B4 (hydroxysteroid 17-beta dehydrogenase 4)
- HSD3B7 (hydroxy-delta-5-steroid dehydrogenase, 3 beta- and steroid delta-isomerase 7)
- IL10 (interleukin 10)
- INSR (insulin receptor)
- IRS1 (insulin receptor substrate 1)
- IRS2 (insulin receptor substrate 2)
- KDM3A (lysine demethylase 3A)
- KMT2B (lysine methyltransferase 2B)
- LDLR (low density lipoprotein receptor)
- LEPR (leptin receptor)
- LIPA (lipase A, lysosomal acid type)
- LIPE (lipase E, hormone sensitive type)
- LONRF3 (LON peptidase N-terminal domain and ring finger 3)
- LPIN1 (lipin 1)
- MBOAT7 (membrane bound acylglycerophosphatidylinositol O-acyltransferase MBOAT7)
- MC4R (melanocortin 4 receptor)
- MGAT4A (alpha-1,3-mannosyl-glycoprotein 4-beta-N-acetylglucosaminyltransferase A)
- MTRF1L (mitochondrial translation release factor 1 like)
- MYO7A (myosin VIIA)
- NCOR1 (nuclear receptor corepressor 1)
- NDUFS6 (NADH:ubiquinone oxidoreductase subunit S6)
- NEU4 (neuraminidase 4)
- NMU (neuromedin U)
- NOS3 (nitric oxide synthase 3)
- NPY1R (neuropeptide Y receptor Y1)
- NRCAM (neuronal cell adhesion molecule)
- OSMR (oncostatin M receptor)
- PDE3B (phosphodiesterase 3B)
- PDK4 (pyruvate dehydrogenase kinase 4)
- PEX1 (peroxisomal biogenesis factor 1)
- PEX11A (peroxisomal biogenesis factor 11 alpha)
- PEX7 (peroxisomal biogenesis factor 7)
- PLIN5 (perilipin 5)
- PLSCR3 (phospholipid scramblase 3)
- PNPLA2 (patatin like domain 2, triacylglycerol lipase)
- PPARA (peroxisome proliferator activated receptor alpha)
- PPARD (peroxisome proliferator activated receptor delta)
- PPARG (peroxisome proliferator activated receptor gamma)
- PPARGC1B (PPARG coactivator 1 beta)
- PRKAA2 (protein kinase AMP-activated catalytic subunit alpha 2)
- PRKCI (protein kinase C iota)
- PRPSAP2 (phosphoribosyl pyrophosphate synthetase associated protein 2)
- SCD (stearoyl-CoA desaturase)
- SCP2 (sterol carrier protein 2)
- SGMS2 (sphingomyelin synthase 2)
- SLC2A2 (solute carrier family 2 member 2)
- TBC1D4 (TBC1 domain family member 4)
- TGFBR2 (transforming growth factor beta receptor 2)
- THEM5 (thioesterase superfamily member 5)
- TLR2 (toll like receptor 2)
- TXNIP (thioredoxin interacting protein)
- TYK2 (tyrosine kinase 2)
- UCP3 (uncoupling protein 3)
- ZEB1 (zinc finger E-box binding homeobox 1)

Set: increased fatty acid level
elevated concentration of aliphatic monocarboxylic acids derived from or contained in esterified form in an animal or vegetable fat, oil or wax; natural fatty acids commonly have a chain of 4 to 28 carbons (usually unbranched and even-numbered), which may be saturated or unsaturated (Mammalian Phenotype Ontology, MP_0005281)
Link: http://www.informatics.jax.org/searches/Phat.cgi?id=MP:0005281
